Oligosaccharyltransferase complexes (OST-C)
Drosophila melanogaster, FlyBase gene groups

Identifier: FBgg0001974
Child terms with annotated genes: Oligosaccharyl transferase a complex (OSTA) (9); Oligosaccharyl transferase b complex (OSTB) (8)

Oligosaccharyl transferase a complex (OSTA) (9):
CG33774, CG31460, OstDelta, kud, CG33303, Dad1, Ost48, CG9662, Stt3A

Oligosaccharyl transferase b complex (OSTB) (8):
- Dad1 (Defender against apoptotic cell death 1)
- CG33774 (uncharacterized protein)
- Stt3B (Catalytic subunit 3B of the oligosaccharyltransferase complex)
- CG33303 (uncharacterized protein)
- OstDelta (Oligosaccharide transferase Delta subunit)
- Ost48 (Oligosaccharyltransferase 48kD subunit)
- Ostgamma (Oligosaccharide transferase gamma subunit)
- kud (kuduk)
